# Pancreatitis

Organism: Homo sapiens
Source: Comparative Toxicogenomics Database

Marker or mechanism genes (57):
- CNR2 (cannabinoid receptor 2): PMID 17484889
- MIR183 (microRNA 183): PMID 27840954
- ALB (albumin): PMID 17169977
- MIR150 (microRNA 150): PMID 27840954
- MPO (myeloperoxidase): PMID 16440434
- MIR216B (microRNA 216b): PMID 27840954
- CNR1 (cannabinoid receptor 1): PMID 17484889
- TRPV1 (transient receptor potential cation channel subfamily V member 1): PMID 17698068
- MIR100 (microRNA 100): PMID 27840954
- MIR609 (microRNA 609): PMID 27840954
- HLA-DRB1 (major histocompatibility complex, class II, DR beta 1): PMID 25217962
- MIR27A (microRNA 27a): PMID 27840954
- MIR141 (microRNA 141): PMID 27840954
- MIR192 (microRNA 192): PMID 27840954
- SPINK1 (serine peptidase inhibitor Kazal type 1): PMID 23143602
- INS (insulin): PMID 17163263
- MIR130A (microRNA 130a): PMID 27840954
- MIR181D (microRNA 181d): PMID 27840954
- MIR532 (microRNA 532): PMID 27840954
- HLA-DQA1 (major histocompatibility complex, class II, DQ alpha 1): PMID 25217962
- MIR200B (microRNA 200b): PMID 27840954
- MIR29C (microRNA 29c): PMID 27840954
- MIR29A (microRNA 29a): PMID 27840954
- MIR181C (microRNA 181c): PMID 27840954
- MIR548B (microRNA 548b): PMID 27840954
- MIR216A (microRNA 216a): PMID 27840954
- MIR31 (microRNA 31): PMID 27840954
- PTGS2 (prostaglandin-endoperoxide synthase 2): PMID 19820421
- MIR361 (microRNA 361): PMID 27840954
- PARP1 (poly(ADP-ribose) polymerase 1): PMID 16127429
- MIR30A (microRNA 30a): PMID 27840954
- MIR182 (microRNA 182): PMID 27840954
- MIR155 (microRNA 155): PMID 27840954
- NUPR1 (nuclear protein 1, transcriptional regulator): PMID 16822955
- PPP3CA (protein phosphatase 3 catalytic subunit alpha): PMID 22952646
- MIR30B (microRNA 30b): PMID 27840954
- MIR22 (microRNA 22): PMID 27840954
- MIR217 (microRNA 217): PMID 27840954
- MIR335 (microRNA 335): PMID 27840954
- MIR376C (microRNA 376c): PMID 27840954
- CCK (cholecystokinin): PMID 16187300, 16499907
- MIR130B (microRNA 130b): PMID 27840954
- MIR379 (microRNA 379): PMID 27840954
- MIR20B (microRNA 20b): PMID 27840954
- MIR200A (microRNA 200a): PMID 27840954
- LPL (lipoprotein lipase): PMID 18936103
- MIR215 (microRNA 215): PMID 27840954
- CFTR (CF transmembrane conductance regulator): PMID 18360295, 23143602
- MIR429 (microRNA 429): PMID 27840954
- MIR375 (microRNA 375): PMID 27840954
- MIR15A (microRNA 15a): PMID 27840954
- PRSS1 (serine protease 1): PMID 23143602
- MIR27B (microRNA 27b): PMID 27840954
- MIR148A (microRNA 148a): PMID 27840954
- CLDN2 (claudin 2): PMID 23143602
- MIR200C (microRNA 200c): PMID 27840954
- MIR214 (microRNA 214): PMID 27840954

Therapeutic target genes (2):
- HGF (hepatocyte growth factor): PMID 14751415
- SST (somatostatin): PMID 7911442

Identifier: MESH:D010195
